Bos taurus papillomavirus 5: curated Gene Ontology annotations
Source: UniProt-GOA
Evidence codes: ISS sequence or structural similarity

host cell nucleus (cellular component, GO:0042025)
- P0DOD8 (Protein E8^E2C): located in, ISS
